# Pigment Epithelial cell:Eye

Organism: Homo sapiens
Source: Enrichr library CellMarker Augmented 2021
Set type: marker genes of a cell type
Resource: http://biocc.hrbmu.edu.cn/CellMarker/

Genes (100):
- ADGRL3 (adhesion G protein-coupled receptor L3)
- ASTN1 (astrotactin 1)
- BCAN (brevican)
- C1QL1 (complement C1q like 1)
- C6orf118 (chromosome 6 open reading frame 118)
- CADM4 (cell adhesion molecule 4)
- CALB2 (calbindin 2)
- CFAP43 (cilia and flagella associated protein 43)
- CHST3 (carbohydrate sulfotransferase 3)
- CNGA3 (cyclic nucleotide gated channel subunit alpha 3)
- CNN3 (calponin 3)
- CNTN1 (contactin 1)
- CNTNAP3P2 (CNTNAP3 pseudogene 2)
- CORO2B (coronin 2B)
- CSPG5 (chondroitin sulfate proteoglycan 5)
- DCBLD2 (discoidin, CUB and LCCL domain containing 2)
- DCLK1 (doublecortin like kinase 1)
- DDR1 (discoidin domain receptor tyrosine kinase 1)
- DNER (delta/notch like EGF repeat containing)
- DPYSL3 (dihydropyrimidinase like 3)
- EGFR (epidermal growth factor receptor)
- EPHA5 (EPH receptor A5)
- ETV1 (ETS variant transcription factor 1)
- F3 (coagulation factor III, tissue factor)
- FABP7 (fatty acid binding protein 7)
- FAM181A (family with sequence similarity 181 member A)
- FAT1 (FAT atypical cadherin 1)
- FGF1 (fibroblast growth factor 1)
- FHOD3 (formin homology 2 domain containing 3)
- FRMD5 (FERM domain containing 5)
- FZD3 (frizzled class receptor 3)
- GAD1 (glutamate decarboxylase 1)
- GAP43 (growth associated protein 43)
- GPM6B (glycoprotein M6B)
- GRIA2 (glutamate ionotropic receptor AMPA type subunit 2)
- GRIN2B (glutamate ionotropic receptor NMDA type subunit 2B)
- GRM5 (glutamate metabotropic receptor 5)
- GSX2 (GS homeobox 2)
- HS6ST2 (heparan sulfate 6-O-sulfotransferase 2)
- IL17RD (interleukin 17 receptor D)
- IL1RAPL1 (interleukin 1 receptor accessory protein like 1)
- ITGB8 (integrin subunit beta 8)
- KCNIP1 (potassium voltage-gated channel interacting protein 1)
- KIAA1549L (KIAA1549 like)
- KLHDC8A (kelch domain containing 8A)
- LEMD1 (LEM domain containing 1)
- LHFPL3 (LHFPL tetraspan subfamily member 3)
- LRP4 (LDL receptor related protein 4)
- LRRC49 (leucine rich repeat containing 49)
- MAP1B (microtubule associated protein 1B)
- MAP2 (microtubule associated protein 2)
- MARK1 (microtubule affinity regulating kinase 1)
- MDFI (MyoD family inhibitor)
- MEGF10 (multiple EGF like domains 10)
- MORN5 (MORN repeat containing 5)
- MYH15 (myosin heavy chain 15)
- NCAN (neurocan)
- NKAIN3 (sodium/potassium transporting ATPase interacting 3)
- NME5 (NME/NM23 family member 5)
- NPAS3 (neuronal PAS domain protein 3)
- NR2E1 (nuclear receptor subfamily 2 group E member 1)
- NR2F1 (nuclear receptor subfamily 2 group F member 1)
- NXPH1 (neurexophilin 1)
- OPCML (opioid binding protein/cell adhesion molecule like)
- PCDH7 (protocadherin 7)
- PCDHAC2 (protocadherin alpha subfamily C, 2)
- PCDHB10 (protocadherin beta 10)
- PCLO (piccolo presynaptic cytomatrix protein)
- PFN2 (profilin 2)
- PMP2 (peripheral myelin protein 2)
- PTN (pleiotrophin)
- PTPRZ1 (protein tyrosine phosphatase receptor type Z1)
- RFX4 (regulatory factor X4)
- RLBP1 (retinaldehyde binding protein 1)
- RPE65 (retinoid isomerohydrolase RPE65)
- SCD5 (stearoyl-CoA desaturase 5)
- SCG2 (secretogranin II)
- SEMA3A (semaphorin 3A)
- SHROOM2 (shroom family member 2)
- SLC1A3 (solute carrier family 1 member 3)
- SLC39A12 (solute carrier family 39 member 12)
- SLC4A3 (solute carrier family 4 member 3)
- SLCO1C1 (solute carrier organic anion transporter family member 1C1)
- SOX1 (SRY-box transcription factor 1)
- SOX2 (SRY-box transcription factor 2)
- SOX21 (SRY-box transcription factor 21)
- SOX9 (SRY-box transcription factor 9)
- ST6GALNAC5 (ST6 N-acetylgalactosaminide alpha-2,6-sialyltransferase 5)
- STK32A (serine/threonine kinase 32A)
- TAGLN3 (transgelin 3)
- TENM2 (teneurin transmembrane protein 2)
- TGFB2 (transforming growth factor beta 2)
- TMEM200C (transmembrane protein 200C)
- TMPRSS7 (transmembrane serine protease 7)
- TNC (tenascin C)
- TRIM2 (tripartite motif containing 2)
- WLS (Wnt ligand secretion mediator)
- WWTR1 (WW domain containing transcription regulator 1)
- ZBBX (zinc finger B-box domain containing)
- ZNF462 (zinc finger protein 462)
